Experiment (factor, PMID, method, cell type, species): AR 25329375 CHIPSEQ VCAP HUMAN
Species: Homo sapiens
Database: ChEA3, literature ChIP-seq library
Content: genes bound by the factor in one published ChIP-seq study

Putative targets (1708):
AADAT, ABCA13, ABCG2, ABRA, ACAP2, ACAT1, ACER2, ACO1, ACOX3, ACOXL, ACP3, ACSL3, ACSS1, ACSS3, ACTA1, ACTL6A, ACTL7B, ACTL8, ACTRT2, ADAM21P1, ADAM23, ADAMTSL3, ADARB2-AS1, ADCK1, ADCY1,
ADCY2, ADCY5, ADD1, ADGRB3, ADGRD1, ADGRF5, ADGRG6, ADGRL2, ADGRL4, ADK, ADNP, ADRA2A, ADRB2, AGAP4, AGBL1, AGO2, AGPAT3, AGR2, AGTPBP1, AGTR1, AIRE, AK5, AK9, AKAP11, AKAP3,
AKAP8, ALDH1A1, ALDH2, ALDH5A1, ALG10, ALG10B, ALLC, ALPL, ALS2CL, AMPH, AMTN, ANGPT1, ANKFY1, ANKH, ANKRD10, ANKRD17, ANKRD26P1, ANKRD27, ANKRD30B, ANKRD36, ANO3, ANP32CP, ANXA1, ANXA2P3, AP3M2,
APBB2, APP, ARAP2, ARFGEF2, ARGLU1, ARHGAP11B, ARHGAP18, ARHGAP20, ARHGAP24, ARHGAP25, ARHGAP5, ARHGEF16, ARHGEF26, ARHGEF3, ARHGEF38, ARID1A, ARL11, ARMC1, ARRDC4, ASAP2, ASCL4, ASGR1, ASIC4, ASPH, ASZ1,
ATL2, ATL3, ATP10A, ATP10D, ATP13A2, ATP13A4, ATP23, ATP6V1E1, ATP6V1G3, ATXN10, ATXN7L1, AUTS2, AVPR1A, B3GALT1, BACH2, BANF1, BARD1, BARX2, BASP1, BAZ2A, BBOX1, BDH1, BEGAIN, BEND5, BEND7,
BICD1, BLCAP, BLNK, BMAL1, BMP7, BMPER, BMPR1B, BNC2, BOD1, BOD1L1, BOD1L2, BPIFB6, BPNT2, BRINP1, BRINP3, BTBD3, BUD13, C1QL2, C1QTNF9, C2CD2, C6, C7, C8B, CA10, CA12,
CA2, CA3, CABYR, CACNA1E, CACNA2D3, CADM1, CALCOCO2, CALCRL, CALD1, CALML4, CAMK2B, CAMP, CAMSAP1, CAMTA1, CAPG, CAPZA2, CARD11, CARNS1, CARTPT, CASC3, CAST, CATSPER1, CAVIN4, CBFA2T2, CBLB,
CBLL1, CBLN4, CCDC158, CCDC81, CCDC88C, CCDC90B, CCDC92, CCL1, CCL2, CCL3L1, CCN4, CCND1, CCNH, CCR9, CCSER2, CD180, CD274, CD28, CD36, CD86, CD96, CDADC1, CDC14C, CDC40, CDC42BPG,
CDC42EP2, CDC50CP, CDC5L, CDC7, CDCA2, CDCA5, CDH12, CDH19, CDH4, CDH7, CDH9, CDHR2, CDHR3, CDK13, CDK14, CDK19, CDK5R1, CDKAL1, CDRT15, CDRT4, CEACAM7, CEACAM8, CEBPD, CELF4, CEMIP2,
CEP135, CEP350, CEP57, CEP72, CERS6, CES3, CFAP97, CHCHD5, CHD7, CHD9, CHERP, CHGB, CHMP4B, CHORDC1, CHRAC1, CHRDL2, CHRNB4, CIBAR1, CITED2, CKAP2L, CLDN11, CLEC3A, CLLU1, CLMP, CLNS1A,
CLPTM1L, CLRN1-AS1, CLTB, CLXN, CNBD1, CNOT10, CNOT6, CNOT6L, CNTLN, CNTN3, CNTN6, CNTNAP2, CNTNAP4, CNTNAP5, COL12A1, COL14A1, COL1A2, COL3A1, COL4A1, COL4A2, COL5A1, COL6A5, COLEC11, COLEC12, COLGALT2,
COMMD8, COP1, COPS8, CORIN, CORO6, COX16, COX7A2L, CP, CPAP, CPVL, CRADD, CREB1, CRIM1, CRISPLD1, CRNN, CRTC3, CRYBG1, CRYL1, CSE1L, CSN1S2AP, CSNK1G3, CSNK2A1, CSPP1, CTAGE1, CTNND2,
CTTN, CTTNBP2, CTTNBP2NL, CTXN3, CWC22, CWF19L2, CXADR, CXCL12, CXCL13, CXCL2, CYB5B, CYLC2, CYP1B1, CYP24A1, CYP2B7P, CYP3A5, CYP46A1, CYRIA, CYRIB, CYYR1, DAAM1, DAB2, DACT1, DAOA, DAPL1,
DAPP1, DCAF12, DCBLD1, DCBLD2, DCK, DCT, DCUN1D4, DDX1, DDX18, DDX20, DDX6, DEDD2, DEFB110, DEFB115, DEFB121, DEFB132, DEPDC1, DESI2, DGKB, DHFR, DHRS4L2, DHX29, DHX36, DIO2, DIP2B,
DIRAS2, DIS3L2, DKK1, DLG2, DMRTA1, DNAAF4, DNAH12, DNAH5, DNAJB3P, DNAJB6, DNAJC15, DNAJC3, DNAJC6, DNASE1L3, DNER, DNLZ, DOCK10, DOK5, DPF3, DPH5, DPP6, DPY19L2P4, DPY19L4, DPYD, DRAM1,
DRC11, DRD4, DRD5, DSC3, DSCAM, DSCR9, DSPP, DST, DTNB, DTWD1, DUOX1, DUSP6, DUT, DYM, DYNC1I1, DYSF, DZIP1, EBF1, ECE2, EDEM1, EDNRA, EEA1, EFNA5, EFNB2, EFR3A,
EFR3B, EGFR, EGR1, EHD3, EHF, EHHADH, EIF3IP1, ELAVL2, ELL2, ELMO1, ELMO2, ELMOD3, EMCN, EMP1, ENHO, ENOX1, ENPP2, ENPP7, EPHA3, EPHA4, EPHA5, EPHB1, EPM2A, EPN2, EPS8,
ERBB4, ERC1, ERCC2, ERRFI1, ETAA1, ETHE1, ETNK1, ETS1, ETV1, ETV6, EVI2B, EVI5, EXT1, EYA1, EYA2, EZH2, F11, F13B, F2RL2, F3, FABP5, FAM107B, FAM110A, FAM110B, FAM135B,
FAM13A, FAM13A-AS1, FAM157A, FAM163B, FAM168A, FAM174B, FAM181B, FAM27C, FAM78A, FAM78B, FAM86C1P, FAN1, FANCL, FAR2, FARP1, FAT3, FAT4, FBXL22, FBXL7, FBXO32, FBXO47, FCGBP, FDX1, FER1L6, FERMT2,
FERMT3, FEZ1, FGD2, FGD4, FGD6, FGF12, FGF14, FGF3, FGF5, FGGY, FGL2, FHIT, FICD, FIS1, FKBP4, FLNB, FLRT1, FLRT2, FMN1, FMN2, FMO6P, FMO9P, FN1, FNDC3B, FOLR2,
FOXB1, FOXC1, FOXD2, FOXG1, FOXI1, FOXN1, FOXN2, FOXN3-AS2, FPR3, FRAS1, FREM2, FRMD6, FRMPD1, FRY, FSHR, FSTL4, FTH1, FUCA1, FUT9, FXYD2, FZD1, FZD4, FZD8, GABRR1, GADD45A,
GAL, GALNT15, GALNT3, GALNT7, GARIN6, GATA3, GBE1, GBX2, GCM1, GCNT7, GCOM1, GDA, GDAP1, GDAP1L1, GDF7, GEM, GFM1, GFPT2, GGCT, GGTLC2, GHR, GJA10, GJA3, GJB5, GLE1,
GLI2, GLI3, GLIPR2, GLT1D1, GMFB, GMPPA, GNA12, GNA14, GNAI1, GNAT3, GNG2, GOLGA6L6, GOLGA8B, GP5, GPAM, GPAT3, GPATCH2, GPC6, GPD1L, GPR19, GPR25, GPRC5C, GRAMD1B, GRAMD2B, GRB10,
GRB14, GRB2, GREM1, GRHL2, GRHPR, GRIA4, GRID2, GRIK2, GRIK4, GRIN2B, GRK2, GRM7, GSC, GSDMC, GSTO2, GSTT2B, GTF2F2, GTF3A, GUCA1C, GULP1, GXYLT1, GYPB, GZMB, H1-8, HAAO,
HADH, HBG2, HBP1, HCAR2, HCG26, HDAC9, HDGFL1, HEBP1, HEBP2, HERC5, HEY2, HFE, HGF, HHIPL2, HIC1, HLCS, HMG20A, HMGA1, HMGB2, HMHB1, HNMT, HNRNPA3P1, HNRNPD, HNRNPR, HORMAD1,
HOXD1, HPGD, HPYR1, HS3ST3A1, HSD17B7, HSP90AB2P, HSP90AB4P, HSPH1, HTR5A, HTR6, HYAL6P, HYKK, ICOS, ICOSLG, IDO2, IER3IP1, IER5L, IFI44, IFRD1, IFT57, IGF1R, IGFBP3, IGSF11, IGSF21, IHH,
IMMP2L, INPP5B, INSC, INSIG1, INSM1, INVS, IPMK, IPO8, IQCH, IQGAP1, IRAK1BP1, IRS1, IRS2, ISCA1, ISCA1P1, ISL1, ISL2, ITGA4, ITGB6, ITPR2, ITPRID2, ITSN2, JAG1, JMJD1C, JRK,
JUN, KALRN, KASH5, KBTBD3, KCNC3, KCND2, KCNH8, KCNIP1, KCNJ2, KCNJ3, KCNJ5, KCNJ6, KCNK1, KCNK10, KCNK9, KCNMA1, KCNN2, KCNQ1, KCNS2, KCNT2, KCTD10, KDELR1, KDM2A, KDM2B, KDM4B,
KDM4C, KDSR, KHDRBS3, KIAA1217, KIAA1958, KIDINS220, KIF16B, KIF21B, KIF2A, KIF4B, KIR3DX1, KLF12, KLF4, KLF5, KLF6, KLF9, KLHDC7A, KLHL25, KLHL29, KLHL33, KLHL8, KMT2C, KMT2E, KPNA1, KRR1,
KRT222, KRT33A, KRT76, KRT77, L3MBTL3, L3MBTL4, LARGE1, LARP4, LCE6A, LCOR, LEF1, LEKR1, LELP1, LEMD2, LEPROT, LETM2, LGALS3, LGALS7, LGI4, LGR5, LGR6, LHFPL3, LHX8, LIFR, LILRB1,
LILRP2, LIMD1, LIMS1, LINC-PINT, LINC00052, LINC00111, LINC00112, LINC00113, LINC00158, LINC00159, LINC00189, LINC00293, LINGO1, LIPC, LMBRD1, LMF1, LMO3, LMO7, LNPK, LORICRIN, LPIN1, LPIN2, LRATD2, LRFN4, LRFN5,
LRIG3, LRP1B, LRRC28, LRRC4C, LRRCC1, LRRN1, LRRN3, LRRTM3, LRRTM4, LRTM1, LSAMP, LSM3, LTA4H, LTBP2, LUC7L2, LUZP2, LY6H, LYPLAL1, LYRM2, LYZL1, LYZL4, LZTFL1, MACF1, MACROD2, MACROH2A1,
MAF, MAL2, MAML3, MAN1B1, MAP10, MAP1B, MAP1LC3C, MAP3K10, MAP3K7, MAPK9, MARCO, MARK2, MAST1, MBOAT4, MC4R, MCTP1, MCTP2, MDFIC, MDM2, ME3, MECOM, MED13L, MED27, MED4, MEIS1,
MELK, METTL27, MEX3B, MGAT5, MIPOL1, MIR1-2, MIR1203, MIR1204, MIR1205, MIR1208, MIR1237, MIR1252, MIR1257, MIR1275, MIR1284, MIR1297, MIR1305, MIR137, MIR147A, MIR181A1, MIR184, MIR196A2, MIR2052, MIR302F, MIR30B,
MIR30D, MIR326, MIR365B, MIR548A3, MIR548D2, MIR548F3, MIR548H4, MIR548I4, MIR548M, MIR548Q, MIR572, MIR581, MIR583, MIR593, MIR613, MIR620, MIR622, MIR661, MIR708, MIR802, MLN, MLNR, MLXIP, MLXIPL, MMAB,
MMADHC, MMD, MME, MMEL1, MMP13, MMP7, MMP8, MORN3, MPDZ, MPPED1, MPPED2, MRPL45, MRPL55, MSH4, MSL3B, MSMP, MSRA, MST1R, MTARC2, MTERF1, MTERF4, MTHFD1L, MTHFD2L, MTMR12, MTNR1B,
MTRR, MTSS1, MTX2, MUC6, MUSK, MVB12B, MYBPC1, MYBPC2, MYC, MYEOV, MYH15, MYO16, MYO18B, MYO1D, MYO5C, MYO9A, MYSM1, N4BP2L2, NAA35, NAALADL2, NACAD, NALF1, NARS2, NAT10, NBEAP1,
NBN, NCALD, NCAM2, NCF2, NCKAP5L, NCOA2, NCOA3, NDRG1, NDUFA10, NDUFS8, NDUFV3, NEAT1, NEBL, NELL2, NEO1, NEUROD4, NFATC2, NFE2, NFIA, NIFK, NINJ2, NIPAL4, NKAIN3, NKX2-6, NKX6-1,
NLGN1, NLRP9, NOAZFP, NOCT, NOS2, NOTCH1, NOTCH3, NOX5, NPAS3, NPHP3, NPHP4, NPTX1, NPTX2, NPVF, NPY, NPY1R, NPY2R, NR3C1, NR5A1, NR5A2, NRBP2, NRG3, NRIP3, NRP1, NRP2,
NRSN1, NRXN1, NRXN2, NSG2, NSMAF, NSMCE3, NSUN5P2, NT5C1B, NTAQ1, NTF3, NTM, NTNG1, NTRK2, NTS, NUAK2, NUDT3, NUDT4, NUDT9, NWD2, NXPE2, OAZ2, OCA2, OCM2, ODAD2, ODF2,
OLA1, OLFM1, OLFML1, OMG, OPCML, OPRK1, OR10G2, OR11H1, OR2AE1, OR2B2, OR2B6, OR4D9, OR5AK2, OR5H6, OR5M1, OR6S1, ORC4, OSBP2, OSBPL10, OSBPL8, OSBPL9, OSMR, OSTN, OTOL1, OTUB1,
OTUD1, OTX2-AS1, OVCA2, OVCH1, OVOL1, OXCT1, OXER1, P2RY6, P3H2, PABPC1P2, PABPC3, PABPC4L, PACS1, PACSIN1, PAFAH2, PAH, PAICS, PALLD, PALM2AKAP2, PALMD, PALS1, PANX1, PAPOLA, PARP14, PATE1,
PAX1, PBOV1, PBX3, PCDH17, PCDH20, PCDH7, PCDHGA3, PCGEM1, PCLAF, PCLO, PCMT1, PCP4, PCSK1, PCSK5, PDE2A, PDE4C, PDE6A, PDE7B, PDE8B, PDE9A, PDGFD, PDIA4, PDK4, PDLIM7, PDP1,
PDS5A, PDZRN3, PDZRN4, PEBP1, PEF1, PEPD, PEX14, PFKFB3, PFN2, PGK2, PGM5, PGPEP1L, PGR, PHACTR3, PHF1, PHF3, PHLDA3, PHOX2B, PI15, PI4KA, PI4KAP1, PIAS3, PID1, PIGU, PIK3C3,
PIK3R1, PITPNM2, PIWIL1, PKDCC, PKN2, PKNOX1, PKP4, PLA2G2E, PLA2G4A, PLA2G5, PLAAT2, PLAAT3, PLAC4, PLB1, PLCB1, PLCH1, PLD5, PLEKHA3, PLEKHG6, PLEKHM3, PLK2, PLOD2, PLPP3, PLPPR1, PLXNC1,
PMAIP1, PMCH, PMP22, PMS2, PNPLA8, PNPT1, PODXL, POLD4, POLH, POLQ, POM121, POM121L12, PON1, PON3, POPDC3, POT1, POTED, POU2AF1, POU2F1, POU5F1B, POU6F2, PPAT, PPBPP2, PPFIA2, PPFIBP2,
PPIAL4C, PPIEL, PPM1H, PPP1R2B, PPP2R5E, PPP3CA, PPP6R3, PRDM1, PRDM9, PREX2, PRG2, PRICKLE2, PRIM2, PRKAB1, PRKACB, PRKDC, PRKG1, PRMT8, PROCA1, PROX1, PRSS1, PRSS38, PRTG, PSAT1, PSG7,
PSMA1, PSMA6, PSMD4, PTBP2, PTCD1, PTGER4, PTGES, PTK2, PTK2B, PTPN20, PTPRG, PTPRJ, PTPRN2, PTPRT, PTS, PTTG1IP, PUS10, PUS7, PWRN2, PXDN, PXT1, PYGB, RAB3C, RAB9BP1, RABEPK,
RABGAP1, RABGAP1L, RABL2A, RAD18, RAD23B, RAD9A, RAG2, RALA, RALYL, RAP1GAP2, RAPGEF2, RAPGEF4, RAPGEF6, RARB, RARRES1, RASAL3, RASGRF1, RASSF8, RB1, RBFOX1, RBM14, RBM18, RBMS3, RBSN, RCBTB2,
RCE1, RCOR2, RDH14, RDX, RELN, RER1, RERE, RERG, RETNLB, RETREG1, REV1, REXO1L1P, RFC3, RFPL4A, RFPL4B, RFT1, RFTN1, RFX6, RGPD3, RGS18, RGS6, RGS8, RHOD, RIF1, RIGI,
RIMBP2, RIMS2, RIN2, RIPK2, RIPOR2, RMDN2, RMST, RNASE7, RND3, RNF10, RNF111, RNF130, RNF144A, RNF157, RNF19A, RNF217-AS1, RNF220, RNF43, RNLS, ROBO1, RORA, RPL23P8, RPL38, RPRD1B, RPS10,
RPS24, RRAS2, RSL24D1, RTCA, RTN4RL2, RTP4, RUMY4, RUNX1T1, RWDD3, RYBP, RYR1, S100A11, SAMSN1, SAP30L, SARAF, SASH1, SBF2, SBK2, SCAND3, SCAPER, SCARNA3, SCARNA7, SCFD2, SCGB1C1, SCGB3A2,
SCGN, SCRT2, SDK1, SDK2, SEC22C, SEMA3A, SEMA3C, SEMA3E, SEMA6D, SENP8, SERPINB8, SESN3, SESTD1, SETD1B, SETD4, SEZ6L, SFMBT2, SFT2D2, SFTA3, SGCG, SGPP1, SGPP2, SH2D3C, SH2D4B, SH3BP2,
SH3BP4, SH3RF1, SHANK2, SHH, SHISA2, SHPRH, SHROOM3, SIM2, SIN3A, SINHCAF, SIPA1, SIRPD, SIRPG, SIX6, SKOR1, SLC10A6, SLC13A2, SLC22A11, SLC24A3, SLC25A13, SLC25A18, SLC25A33, SLC25A45, SLC26A7, SLC2A1,
SLC2A10, SLC30A5, SLC30A8, SLC35E1, SLC35F4, SLC36A1, SLC36A2, SLC37A1, SLC38A12, SLC39A10, SLC39A9, SLC40A1, SLC44A3, SLC45A1, SLC4A10, SLC4A3, SLC5A4, SLC5A8, SLC5A9, SLC60A1, SLC6A1, SLC7A11, SLCO1C1, SLCO4A1, SLFNL1,
SLIT2, SLITRK1, SLITRK5, SMAD3, SMAD6, SMOC2, SMPDL3A, SMYD4, SNAPC1, SNAR-I, SND1, SNF8, SNORA14A, SNORA36C, SNORA37, SNORA59A, SNORA80A, SNORD81, SNORD94, SNTA1, SNTB1, SNX18, SNX19, SOCS6, SORCS3,
SOSTDC1, SOWAHB, SOX11, SOX14, SOX4, SOX5, SOX6, SOX9, SPACA3, SPARCL1, SPATA8, SPATS2L, SPDYC, SPOCK1, SPOCK3, SPON2, SPOPL, SPPL2C, SPRED2, SPRR1A, SPRR2A, SPRR2F, SPRR4, SPSB1, SPTBN1,
SPTBN2, SPTLC3, SQOR, SQSTM1, SRGAP2, SRI, SRM, SRPK2, SRSF10, SRXN1, ST3GAL1, ST3GAL4, ST3GAL5, ST3GAL6, ST6GALNAC3, ST6GALNAC5, ST7, ST7-OT3, STAG3L4, STARD13, STARD3NL, STAU1, STAU2, STBD1, STEAP3,
STEAP4, STIM2, STK24, STK3, STK35, STMP1, STON2, STOX2, STRAP, STRIP1, STXBP5, SUDS3, SULF1, SULF2, SULT1E1, SUMF1, SUN5, SVEP1, SYCP3, SYNDIG1, SYNJ1, SYT1, SYT12, SYT14, SYTL3,
SYVN1, TAB2, TACC1, TACR1, TAF12, TAF4, TAFA2, TAFA4, TAGAP, TANK, TAS2R38, TAS2R7, TASP1, TAX1BP1, TBC1D14, TBC1D5, TBL1XR1, TBX15, TBX3, TBX5, TC2N, TCF7L1, TCP10L3, TEAD4, TEC,
TECRL, TEKT2, TENM2, TERC, TESC, TEX14, TFAP2C, TFPI, TGFB2, TGFB3, TGFBR2, TGM3, TGM7, THEM4, THEMIS, THSD4, THYN1, TIMP2, TIMP4, TLCD4, TLE1, TM4SF19, TMC1, TMC6, TMCC3,
TMEM126B, TMEM131L, TMEM132C, TMEM156, TMEM161B, TMEM17, TMEM170B, TMEM176B, TMEM182, TMEM202, TMEM207, TMEM209, TMEM26, TMEM33, TMEM45B, TMEM65, TMPRSS11A, TMPRSS15, TMPRSS2, TMPRSS5, TMTC1, TMX4, TNFAIP3, TNFRSF6B, TNP1,
TNS3, TOPBP1, TOX3, TP53TG3B, TP63, TPCN2, TPD52, TPD52L1, TPK1, TPP1, TPRA1, TPRG1, TRAPPC10, TRDN, TRH, TRIB1, TRIM29, TRIM43, TRIM61, TRIO, TRPC4, TRPC7, TRPV2, TSN, TSPAN12,
TSPAN17, TSPAN8, TSPYL4, TTC12, TTC21A, TTC8, TUBA1A, TUBB1, TUT7, TXK, TXLNB, TXNL1, TYRP1, TYW1, U2AF1, UACA, UBA2, UBASH3B, UBE2E1, UBE2E2, UBE2E3, UBE2N, UBE2Q2, UBE2U, UBE2W,
UBTFL1, UBXN10, UBXN2B, UCHL1, UCP3, UGGT2, UGT1A8, UGT2B28, UGT2B4, UGT2B7, UNC13B, UNC5B, UNC5D, UNC80, UQCC1, URB2, USF3, USP14, USP24, USP36, USP38, USP46, USP47, UTRN, VAT1L,
VEZT, VIM, VPS13C, VPS33A, VPS8, VRK2, VSX2, VWA8, VWC2L, WASHC2A, WASHC4, WDR1, WDR31, WDR48, WDR5, WDR7, WNK1, WNT3, WNT7A, WSB1, WSCD2, WWC1, WWOX, XCR1, XKR4,
XPNPEP1, XRN1, XYLT1, YKT6, ZBP1, ZBTB10, ZBTB18, ZBTB24, ZC2HC1A, ZC3H12A, ZC3H12C, ZC3H14, ZC3H8, ZCCHC7, ZDHHC24, ZFAT, ZFHX4, ZFP36L1, ZHX1, ZHX3, ZIC1, ZKSCAN3, ZMAT3, ZNF136, ZNF212,
ZNF217, ZNF274, ZNF281, ZNF318, ZNF341, ZNF347, ZNF385D, ZNF425, ZNF438, ZNF462, ZNF503, ZNF516, ZNF575, ZNF577, ZNF579, ZNF608, ZNF609, ZNF611, ZNF618, ZNF677, ZNF678, ZNF697, ZNF703, ZNF704, ZNF706,
ZNF735, ZNF780A, ZNF804A, ZNF835, ZSCAN30, ZSWIM7, ZWINT, ZYG11A
